# positive regulation of developmental pigmentation

Organism: Homo sapiens
Source: Harmonizome dataset GO Biological Process Annotations 2015
Set type: biological process

Any process that increases the frequency, rate or extent of the developmental process that results in the deposition of coloring matter in an organism. (Gene Ontology, GO_0048087)

Genes (9):
ADAMTS20, ADAMTS9, BAX, BCL2, BLOC1S5, BLOC1S6, HPS4, KITLG, ZEB2

Link: http://amigo.geneontology.org/amigo/term/GO:0048087
